ZSCAN31 (zinc finger and SCAN domain containing 31)
Homo sapiens, ChEA3 tissue library, skin

Content: genes co-expressed with the factor in samples of this tissue

Co-expressed genes (300):
CAPNS2, HOOK1, GRHL2, STON2, MAL2, CSTA, LRATD1, PERP, ESRP1, GPBP1L1, BLNK, ADGRF4, MUC15, CYP2C18, GPR87, FZD6, EPB41L4B, ABLIM1, FAM25BP, SDR16C5, CDS1, RMND5A, MAP7, RAB27B, SERPINB5,
BBOX1, CLCA2, FAM135A, MBOAT2, SDR42E1, ATL2, SLC31A2, RNF144B, PLEKHF2, PRRG4, HOMER2, GRIP1, ELOVL7, CWH43, IL18, AFTPH, RAB10, NPNT, SACK1B, KLF5, PPP1R14C, CERS3, RAB11FIP1, SPOPL, NMNAT3,
ARAP2, NECTIN4, VPS4B, CYP39A1, KIF21A, TMPRSS11F, FEM1B, MYO6, ZNRF2, NEBL, OTX1, F11R, SCEL, RPS25, LNX2, CDC50B, C21orf91, TNFSF10, EMB, LRRC8B, DOCK9, VWA5A, RPL22, ITM2B, MFSD6,
SH3YL1, TJP1, TTC22, MPP7, TP53AIP1, CLIP1, DSG1, ST6GALNAC2, TP63, CD2AP, RAB3IP, LRRC1, GNAI1, DAPP1, MPZL3, CDKN2B, MPZL2, SH3BGRL2, NDFIP2, FBXW7, TUFT1, ARL5A, ARHGEF35, DAPL1, ANKRD22,
FAM110C, PRSS16, LGALSL, SLC39A2, CLINT1, EXOC6B, IFNLR1, ABI1, P2RY1, NIPAL1, DSC3, SLC49A4, PDCD4, SLC44A5, GALNT1, TPD52, RAB11A, PANK3, AP1AR, CCDC6, IL20RB, AADACL2, GRHL1, FHIP1A, ERMP1,
MXD1, LPAR5, BCL11B, PLEKHA1, TC2N, RIPK4, GM2A, ZNF770, MAST4, RNF141, ADTRP, CARD18, DEFB1, SPTSSB, NAB1, DQX1, XG, MYO5B, DAAM1, VPS36, C1orf210, JAG1, PNLIPRP3, DSG3, TPD52L1,
PELI1, HSPA4L, UNC5CL, SERPINB13, H3-3A, SOX7, SLK, SULT1E1, ARL8B, RNF149, PPM1L, PPP4R3A, CXADR, KLK7, SLC12A6, STX19, STK24, CHMP1B, SH3RF2, ETV3, NFIB, ZNF711, RAB6A, ELOVL4, MAF,
RELCH, MIER3, SOWAHB, STRN, FLRT3, GUCY2C, TPT1, HEBP2, ITPRID2, IL20RA, CD9, CTSV, PIK3C2B, FAM25G, MACC1, NMU, GATM, SLC28A3, BARX2, GAREM1, BPIFC, FXYD3, PROM2, CCND2, TMPRSS11GP,
FAM89A, DLX5, CLCA4, TRIM33, MREG, GLTP, CLPX, MAPK6, OTUD7A, FGFR2, MAFB, ALDH3A2, RPS20, GAB1, CYYR1, ZBTB33, BTBD16, HAL, HES1, CLDND1, PLEKHG1, OCLN, CKMT1B, CDH1, OTUD1,
GID8, OSBPL8, GCH1, CHODL, HIPK1, AFDN, HIPK3, RDH12, CLCN3, PCMTD1, RETREG1, SGPL1, MCC, RAB3D, XK, CLDN1, YTHDC1, LEMD1, JMY, ABCG1, IRF6, PLB1, PARD6G, PTPN20, FOXO1,
TPRG1, RLIG1, TMEM125, ID4, FBXO45, TIAM1, EGR3, FRMD4B, MARK1, TTC39B, KCTD1, TLL1, MBTD1, RAET1E, ATP11B, TTC9, MAP3K1, GSDMA, NCOA3, PHYHIPL, TMEM168, IQANK1, RP11-569G9.7, RNF128, KLF3,
RAB25, NCCRP1, MYRFL, SLC19A2, KCNJ1, SPAG1, CTNND1, TMEM154, USP6NL, HOMER1, CLDN8, MYCL, KIAA1671, CTNNBIP1, NHLH2, ARHGEF37, PAQR7, PLD1, OVCH2, REEP1, SHTN1, CCNI2, MTSS1, PRKAB2, RAB4A
